cerebral creatine deficiency syndrome 1
Rattus norvegicus, Alliance of Genome Resources disease annotations

A cerebral creatine deficiency syndrome that is characterized by mental retardation, severe speech delay, behavioral abnormalities and seizures, has material basis in mutation in the SLC6A8 gene on chromosome Xq28.

Identifier: DOID:0050800
Synonyms: CCDS1; creatine deficiency syndrome 1; creatine deficiency, X-linked; creatine transporter defect; creatine transporter deficiency; SLC6A8-related creatine transporter deficiency
Parent terms: is a cerebral creatine deficiency syndrome; is a Metabolic Brain Diseases, Inborn; is a X-Linked Intellectual Developmental Disorders
Evidence codes: IEA electronic annotation

Associated genes (1):
- Slc6a8 (solute carrier family 6 member 8): implicated via orthology, IEA based on SLC6A8 (Hsa), Slc6a8 (Mmu)
